# NONHSAG029351

Organism: Homo sapiens
Source: miEAA, NPInter mature

microRNAs (2):
- hsa-miR-433-3p
- hsa-miR-489-3p
